CDC42BPA
Homo sapiens, miEAA, NPInter mature

microRNAs (35):
hsa-miR-1224-3p, hsa-miR-1260a, hsa-miR-1260b, hsa-miR-132-3p, hsa-miR-137-3p, hsa-miR-142-3p, hsa-miR-144-3p, hsa-miR-186-3p, hsa-miR-19a-3p, hsa-miR-19b-1-5p, hsa-miR-2117, hsa-miR-212-3p, hsa-miR-218-1-3p, hsa-miR-25-3p, hsa-miR-30c-1-3p, hsa-miR-30c-2-3p, hsa-miR-3117-3p, hsa-miR-3120-3p, hsa-miR-3163, hsa-miR-32-3p, hsa-miR-363-3p, hsa-miR-367-3p, hsa-miR-410-3p, hsa-miR-4277, hsa-miR-4294,
hsa-miR-4303, hsa-miR-511-5p, hsa-miR-545-3p, hsa-miR-548b-3p, hsa-miR-548l, hsa-miR-593-3p, hsa-miR-758-3p, hsa-miR-924, hsa-miR-92a-1-5p, hsa-miR-92b-3p
